Disease: mucopolysaccharidosis VI
Species: Homo sapiens
Database: Rat Genome Database disease ontology annotations
Description: A mucopolysaccharidosis characterized by a deficiency of the lysosomal enzyme N-acetylgalactosamine 4-sulfatase.
Identifier: DOID:12800
Synonyms: ARSB deficiencies; ARSB deficiency; arylsulfatase B deficiencies; Arylsulfatase B Deficiency; deficiency of N-acetylgalactosamine-4-sulfatase; Maroteaux Lamy Syndrome
Parent terms: is a mucopolysaccharidosis
Evidence codes: EXP inferred from experiment; IAGP association of genotype and phenotype; ISO sequence orthology; ISS sequence or structural similarity

Genes annotated directly (5):
- TNF (tumor necrosis factor): treatment, ISO PMID:21887218
- ARSB (arylsulfatase B): EXP from CTD PMID:17458871; IAGP from ClinVar; IAGP from OMIM; 54 more | susceptibility, IAGP PMID:1550123 | treatment, ISO PMID:21887218
- TNFSF11 (TNF superfamily member 11): treatment, ISO PMID:21887218
- GUSB (glucuronidase beta): IAGP from ClinVar PMID:19224584
- ADAMTS5 (ADAM metallopeptidase with thrombospondin type 1 motif 5): ISO PMID:23192728
